Organism: Homo sapiens
Source: Harmonizome dataset GO Biological Process Annotations 2025
Set type: biological process
Association: gene-biological process associations from curated gene annotations
Measurement: association by literature curation

Genes (49):
- ADIPOQ (adiponectin, C1Q and collagen domain containing)
- ADPGK (ADP dependent glucokinase)
- ALDOB (aldolase, fructose-bisphosphate B)
- ALDOC (aldolase, fructose-bisphosphate C)
- APOD (apolipoprotein D)
- BRAT1 (BRCA1 associated ATM activator 1)
- BRS3 (bombesin receptor subtype 3)
- CHST1 (carbohydrate sulfotransferase 1)
- CHST15 (carbohydrate sulfotransferase 15)
- DCXR (dicarbonyl and L-xylulose reductase)
- FBN1 (fibrillin 1)
- FBP1 (fructose-bisphosphatase 1)
- FPGT (fucose-1-phosphate guanylyltransferase)
- FUCA1 (alpha-L-fucosidase 1)
- FUCA2 (alpha-L-fucosidase 2)
- FUOM (fucose mutarotase)
- GAA (alpha glucosidase)
- GALK1 (galactokinase 1)
- GALK2 (galactokinase 2)
- GALM (galactose mutarotase)
- GALT (galactose-1-phosphate uridylyltransferase)
- GDPGP1 (GDP-D-glucose phosphorylase 1)
- GHRL (ghrelin and obestatin prepropeptide)
- H6PD (hexose-6-phosphate dehydrogenase/glucose 1-dehydrogenase)
- HECTD4 (HECT domain E3 ubiquitin protein ligase 4)
- HKDC1 (hexokinase domain containing 1)
- HOOK2 (hook microtubule tethering protein 2)
- HOOK3 (hook microtubule tethering protein 3)
- IRS2 (insulin receptor substrate 2)
- KCNJ11 (potassium inwardly rectifying channel subfamily J member 11)
- KHK (ketohexokinase)
- LOC112694756 (uncharaterized LOC112694756)
- MAP4K2 (mitogen-activated protein kinase kinase kinase kinase 2)
- OAS1 (2'-5'-oligoadenylate synthetase 1)
- OMA1 (OMA1 zinc metallopeptidase)
- PCK1 (phosphoenolpyruvate carboxykinase 1)
- PCNX4 (pecanex 4)
- PDK2 (pyruvate dehydrogenase kinase 2)
- PDPK1 (3-phosphoinositide dependent protein kinase 1)
- PGM1 (phosphoglucomutase 1)
- PMM1 (phosphomannomutase 1)
- PMM2 (phosphomannomutase 2)
- PPARD (peroxisome proliferator activated receptor delta)
- SLC35A2 (solute carrier family 35 member A2)
- SLC37A4 (solute carrier family 37 member 4)
- SORD (sorbitol dehydrogenase)
- TAC4 (tachykinin precursor 4)
- TFAP2B (transcription factor AP-2 beta)
- UBL4A (ubiquitin like 4A)

Gene set: hexose metabolic process
The chemical reactions and pathways involving a hexose, any monosaccharide with a chain of six carbon atoms in the molecule. (Gene Ontology, GO_0019318)
Link: http://amigo.geneontology.org/amigo/term/GO:0019318
